P4.a
Caenorhabditis elegans, WormBase anatomy annotations

descendent cell of P4, anterior

Identifier: WBbt:0006880
Parent terms: is a post-embryonic cell

Genes expressed here (5):
- cki-1 (Cyclin-dependent kinase inhibitor 1): WBPaper00003201
- nlp-26 (Neuropeptide-Like Protein): WBPaper00059670
- ceh-6 (Homeobox protein ceh-6): WBPaper00004617
- ref-2 (Zinc finger transcription factor ref-2): WBPaper00005355
- pig-1 (Maternal embryonic leucine zipper kinase): uncertain, WBPaper00027680
